H3K36me3 A549 hg19
Homo sapiens, Enrichr library ENCODE Histone Modifications 2015

Set type: genes marked by a histone modification in a cell type, from ChIP-seq
Resource: http://genome.ucsc.edu/ENCODE/downloads.html

Genes (3112):
A4GALT AAMP AANAT AAR2 AARSD1 ABCA7 ABCB10 ABCB6 ABCB7 ABCF2 ABHD11 ABHD17B ABHD17C ABHD3 ABHD8 ABT1 ABTB1 ACAA1 ACAA2 ACACA ACAD10 ACAD11 ACAD8 ACAD9 ACADM
ACADS ACADSB ACADVL ACAP1 ACAP3 ACAT1 ACAT2 ACBD3 ACBD4 ACBD5 ACBD6 ACBD7 ACD ACKR4 ACLY ACO1 ACO2 ACOT13 ACOT2 ACOT6 ACP1 ACP2 ACP6 ACSF2 ACTR1A
ACYP2 ADAM20P1 ADARB1 ADCK1 ADCK2 ADCK5 ADCY3 ADCY4 ADCY5 ADCY6 ADCY7 ADCY9 ADH5 ADHFE1 ADI1 ADIG ADNP ADPRS ADRA1B ADSL ADSS2 AEBP2 AFG3L2 AGAP2-AS1 AGAP3
AGER AGGF1 AGK AGPAT1 AGPAT4-IT1 AGRP AHR AIF1L AIFM1 AIFM2 AIFM3 AKAP8 AKAP8L AKR1C1 AKR1C4 AKR7A2P1 ALDH16A1 ALDH1B1 ALDH4A1 ALDH5A1 ALG5 ALKBH4 ALMS1 ALYREF AMBP
AMIGO3 AMMECR1L AMN1 AMOTL2 AMY2B ANAPC2 ANAPC4 ANAPC5 ANAPC7 ANGPTL1 ANGPTL4 ANGPTL7 ANKAR ANKMY1 ANKMY2 ANKRD2 ANKRD23 ANKRD26 ANKRD30A ANKRD33B ANKRD34A ANKZF1 ANO8 ANP32A ANP32B
ANP32E ANTKMT ANTXR1 ANTXRL AOC2 AP2A1 AP2B1 AP2M1 AP2S1 AP3D1 AP3S1 AP4B1 AP5B1 APBA2 APBA3 APLF APMAP APOBEC3B APOBEC3D APOC1 ARAP1 AREG ARF6 ARGFXP2 ARHGAP11B
ARHGAP22 ARHGDIA ARHGDIG ARHGEF1 ARHGEF10 ARHGEF11 ARHGEF17 ARHGEF2 ARHGEF26 ARHGEF40 ARID4B ARK2N ARL4A ARL4D ARL6IP1 ARL8B ARMC1 ARMC5 ARMCX3 ARMCX5 ARMCX6 ARMH3 ARMH4 ARNT2 ARPC3
ARRDC2 ARRDC3 ARSI ART4 ARV1 ASB16 ASB16-AS1 ASCL3 ASMTL-AS1 ASNSD1 ASPSCR1 ATF1 ATF2 ATF3 ATF4 ATF5 ATF6 ATF7 ATF7IP ATF7IP2 ATG3 ATG5 ATG7 ATG9A ATG9B
ATIC ATL1 ATL2 ATL3 ATN1 ATP5F1A ATP5F1C ATP5F1E ATP5MC1 ATP5MC2 ATP5MC3 ATP5ME ATP5MF ATP5MF-PTCD1 ATP5MGL ATP5MJ ATP5PB ATP6V0E2 ATP6V1G1 ATP6V1G2 ATP8B1 ATPSCKMT ATRN ATRX ATXN1
ATXN2 ATXN3 ATXN3L ATXN7 AUP1 AURKA AURKB AVIL AVL9 AVPI1 AXIN1 B3GAT3 B3GNT1 BABAM1 BACC1 BACE1-AS BACH1 BAD BAG1 BAHCC1 BAIAP2L1 BAIAP2L2 BANF1 BARHL1 BAZ1A
BAZ1B BAZ2A BBIP1 BBOF1 BBS10 BCAP29 BCAS1 BCDIN3D BCKDK BCL10 BCL3 BCL7C BCL9L BET1 BFAR BICDL3P BIRC5 BIVM-ERCC5 BLOC1S3 BLVRA BLVRB BMAL1 BMPR1A BMPR1B BNIP3L
BNIPL BOLA1 BOLA3-DT BPTF BRCA1 BRD4 BRD9 BRF2 BRICD5 BRMS1 BRMS1L BRWD1 BRWD3 BTAF1 BTBD1 BTBD19 BTBD3 BTBD6 BTBD7 BTF3L4 BTN2A3P C10orf55 C10orf62 C10orf95 C11orf68
C11orf71 C11orf86 C12orf57 C14orf93 C15orf62 C17orf58 C19orf12 C19orf25 C19orf47 C19orf53 C1orf116 C1orf56 C1orf74 C20orf204 C20orf96 C21orf58 C22orf15 C22orf46P C2CD5 C2orf68 C3orf62 C5orf34 C6orf147 C8orf76 C9orf43
CA5BP1 CA8 CABLES1 CABLES2 CACNA2D1 CACNG7 CACUL1 CALCOCO2 CALM3 CALR CAMK2D CAMK2G CAMKK1 CAMKK2 CAMKMT CAPS CAPZA1 CAPZA2 CATSPERE CATSPERQ CATSPERT CAVIN3 CBR1 CBX1 CBX8
CC2D2B CCAR1 CCDC102A CCDC106 CCDC125 CCDC137 CCDC142 CCDC157 CCDC162P CCDC175 CCDC18 CCDC51 CCDC61 CCDC71 CCDC85B CCDC85C CCL2 CCL20 CCN4 CCNDBP1 CCNF CCNP CCT6A CCT6A2P CCT6B
CD164 CD24 CD320 CD59 CD99P1 CDC23 CDC26 CDC42BPB CDC42EP1 CDC42EP4 CDC73 CDCA7L CDIN1 CDIP1 CDK13 CDK4 CDK7 CDKAL1 CDKL3 CDR1 CDR2L CDS2 CEACAM16 CEACAM19 CEBPA
CELF1 CELSR3 CENPN CENPO CENPS-CORT CEP104 CEP170B CEP57L1 CEP72 CEP76 CEPT1 CERK CERS6 CES2 CFAP251 CFL1 CFL2 CHAF1B CHCHD10 CHCHD2 CHD8 CHEK1 CHMP1B CHMP2B CHMP5
CHTOP CIAO2B CIRBP CIRBP-AS1 CITED2 CITED4 CLASRP CLBA1 CLIP3 CLK2 CLMB CLOCK CLPTM1L CLSTN3 CMAS CMC2 CMC4 CNOT12 CNOT4 CNOT6 CNOT7 CNOT9 CNPY2 CNTD1 CNTFR
CNTNAP3B COA3 COA7 COG4 COL10A1 COL15A1 COL18A1 COPB1 COPB2 COPG2 COPS2 COPS3 COPS4 COPS5 COPS6 COPS7A COPS7B COPS8 COPZ1 COQ4 COQ5 COQ8A COQ8B COX10 COX20
COX7B COX7C COX8A CPA4 CPEB2 CPEB3 CPEB4 CPT1B CRACR2B CRCT1 CREB3L4 CREBBP CRKL CRYM CRYZ CRYZL1 CS CSF2RA CSGALNACT1 CSGALNACT2 CSNK1A1 CSNK1G1 CSNK1G3 CSTF1 CSTF2T
CTAGE7P CTC1 CTDNEP1 CTNNA1 CTNNAL1 CTNNBL1 CTRL CUEDC1 CUEDC2 CUL4A CUZD1 CWC22 CWC27 CXCL1 CXCL8 CYB561A3 CYB561D1 CYB5R5 CYBA CYCSP52 CYP1B1 CYP20A1 CYP2B7P CYP2D7 CYRIB
DAPK3 DCAF12 DCAF13 DCAF15 DCAF7 DCAKD DCK DCLK2 DCLRE1A DCLRE1B DCPS DCTPP1 DDAH1 DDAH2 DDI1 DDIT4 DDX11 DDX19A DDX23 DDX28 DDX39B DDX52 DECR1 DECR2 DEPDC1
DEPDC1B DEPDC4 DEPDC7 DERA DERL3 DESI1 DFFB DGKE DHCR7 DHFR DHFR2 DHPS DHRS4 DHRS4-AS1 DHX37 DHX40 DHX58 DHX8 DHX9 DIAPH3 DIMT1 DIO3 DIO3OS DIP2C DISC2
DKFZP586I1420 DMAC2 DNAH3 DNAJB2 DNAJC21 DNAJC25 DNAJC25-GNG10 DNAJC4 DNAJC5B DNALI1 DNASE1L1 DND1 DOCK10 DOK1 DONSON DOP1B DORIP1 DPCD DPH2 DPH3P1 DPRXP4 DQX1 DRAP1 DRC10 DRC9
DRD1 DRG1 DSCR4 DSCR8 DSCR9 DTX3L DUS2 DUS3L DUSP23 DVL2 DXO DYNC2I1 DYNLRB2 DYNLT2B DYNLT4 DYRK1A DYSF E2F5 EAF1 EARS2 EBP ECH1 ECI2 EDF1 EEF1A1
EEF1AKMT2 EEF1AKMT3 EEF1B2 EEF1E1 EEPD1 EFCAB6 EGLN2 EHBP1 EHD2 EID1 EID2 EID2B EIF1AD EIF2S3 EIF3B EIF4EBP1 EIF4ENIF1 ELAC2 ELFN1 ELMO3 ELMOD3 ELP5 ELP6 EMC7 EMD
EME1 EME2 EML1 EML3 EML4 EMP1 ENAH ENC1 ENDOG ENDOV ENO4 ENOSF1 ENTREP3 EP300 EPC1 EPHX2 EPM2AIP1 EPN1 EPS8L2 ERAL1 ERCC1 ERCC2 ERGIC3 ERICH1 ERLN
ERRFI1 ERVK13-1 ESYT1 ESYT2 ETFB ETS2 EVI2A EXO5 EXOC3L1 EXOC3L4 EXOSC1 EXOSC4 EXOSC8 FADD FAF1 FAF2 FAM111B FAM131A FAM156A FAM174A FAM174C FAM216A FAM241B FAM50A FAM89B
FAN1 FANCB FANCD2 FANCF FASTKD5 FBF1 FBLL1 FBRS FBRSL1 FBXL14 FBXL2 FBXO10 FBXO16 FBXO17 FBXO48 FBXW10 FBXW4 FBXW4P1 FBXW7 FBXW9 FCER1G FCHSD1 FCHSD2 FDPS FDPSP2
FDX2 FDXR FERMT3 FES FGG FIBP FIS1 FKBP10 FKBP11 FKBP14 FKBP2 FKBP9 FLACC1 FLJ21408 FLJ35024 FLJ36000 FLJ41484 FN1 FN3K FOS FOSL1 FOXD2 FOXD2-AS1 FOXE1 FOXJ2
FOXM1 FOXO3B FPGT FPGT-TNNI3K FRAT2 FRG1 FRG1BP FRK FRYL FSBP FSD2 FSTL3 FTH1 FTL FTO FTX FUBP1 FUS FUT4 FUZ FXN FZD2 FZD7 FZD8 GAA
GABARAP GABPB1-IT1 GADD45B GAK GAL3ST1 GALNT11 GALNT4 GALR2 GALR3 GALT GAN GANAB GARIN1A GATC GBA1 GBA1LP GBF1 GBX2 GCAT GCNA GDAP1 GDPD3 GEM GEN1 GET3
GET4 GFAP GFER GFM1 GFM2 GFOD3P GFPT1 GGH GGN GGPS1 GGT8P GHRL GINS3 GINS4 GJD3 GK5 GLA GLIS2 GLO1 GLS GLTPD2 GLUD1 GLYR1 GNE GNG10
GNG11 GNG12 GNG13 GNPTG GNRH2 GNS GOLGA2P5 GOLGA8B GP1BA GP5 GP6 GPAA1 GPATCH11 GPATCH8 GPER1 GPKOW GPN3 GPR137 GPR146 GPR34 GPRASP1 GPRASP2 GPRIN1 GPS2 GPX1
GPX8 GRAMD1A GRK2 GRPEL2 GRWD1 GSDMB GSPT2 GTF2A1 GTF2F1 GTF2H1 GTF3C6 GTPBP3 GTPBP6 GUCY1B2 GUSBP5 GZMM H1-6 H2AC11 H2AC15 H2AC17 H2AC18 H2AC20 H2AC4 H2AC7 H2AJ
H2AX H2BC11 H2BC15 H2BC17 H2BC20P H2BC21 H2BC7 H3-3A H3C10 H3C14 H3C15 H3C2 H3C4 H3C6 H3P6 H4C16 H4C5 H4C8 HACD1 HACD2 HAL HAPLN3 HAUS1 HAUS4 HAUS5
HCFC1R1 HCG25 HCN3 HDAC1 HDAC10 HDAC2 HDAC3 HDAC4 HDAC6 HDAC7 HDAC8 HDHD3 HDHD5 HDHD5-AS1 HDLBP HDX HEATR5B HERPUD2 HEXIM1 HEXIM2 HFE HGD HGS HHEX HHIPL2
HIF1A-AS2 HIGD1B HIGD2A HIGD2B HIKESHI HINT1 HINT2 HINT3 HIPK3 HK1 HK3 HLA-E HLCS HLX HMBOX1 HMCES HMG20A HMG20B HMGN1 HMGN4 HNF1A HNF1A-AS1 HNF4A HNRNPL HNRNPUL2-BSCL2
HOMER1 HOMEZ HORMAD1 HOXA9 HOXB3 HOXB5 HP1BP3 HPDL HPRT1 HPS5 HRAS HRH4 HS6ST3 HSD11B2 HSD17B1 HSF2BP HSH2D HSP90AB4P HSPA8 HSPB9 HSPE1-MOB4 HTR1D HTR2B HTRA2 HTT-AS
HUS1B HYLS1 IBA57 ICE1 ID1 ID3 IER3IP1 IER5L IFFO1 IFFO2 IFIT1B IFITM2 IFRD1 IFT25 IFT70B IGFL4 IGFLR1 IGSF23 IGSF6 IL10RB IL11RA IL18R1 IL20RB IL22RA1 IL6ST
ILF3 IMP3 IMPA1 IMPACT IMPDH2 INA INAFM1 INO80B INO80B-WBP1 INO80C INTS1 INTS15 INTS9 IP6K1 IPMK IPO4 IPO7 IPO8 IPO9 IPPK IQCC IQCE IQCH IQCK IRAK4
IRF1 IRF2BP1 ISCA2 ISG15 ISG20 IST1 ISYNA1 ITGB1BP1 ITGB1BP2 ITPA ITPRIPL2 JDP2 JMJD1C JMJD8 JPT1 JUNB JUND KAT14 KAT2A KAT8 KCNJ14 KCNJ18 KCNK7 KCNQ1 KCTD17
KCTD2 KCTD5 KCTD7 KDM3B KGD4 KHDC1 KIAA0930 KIAA1671 KIAA2013 KIF27 KIF2C KIF9-AS1 KIRREL3 KLC1 KLHDC3 KLHL36 KLHL42 KLHL5 KLHL7 KLHL8 KLHL9 KPNA7 KRABD2 KRT10 KRT10-AS1
KRT18 KRT8 KRTCAP2 KTI12 KYAT1 KYAT3 LAG3 LAMB3 LAMP1 LAMTOR2 LAMTOR5 LARGE1 LARP4 LARP6 LARP7 LARS2 LAS1L LASP1 LCA5L LCMT2 LCOR LDHC LDLR LEMD2 LENG8
LETMD1 LHFPL2 LIAS LIF LIMK2 LINC00111 LINC00173 LINC00174 LINC00317 LINC00515 LINC00525 LINC00652 LINC00851 LINC00852 LINC02210 LITATS1 LMF2 LMNA LMNTD2 LNP1 LNX2 LOC100128023 LOC100128054 LOC100128531 LOC100128573
LOC100129148 LOC100129427 LOC100129518 LOC100129550 LOC100129716 LOC100130197 LOC100130357 LOC100130522 LOC100130557 LOC100130581 LOC100130705 LOC100131067 LOC100131094 LOC100131496 LOC100132273 LOC100132781 LOC100133123 LOC100133311 LOC100133315 LOC100134368 LOC100192204 LOC100270804 LOC100271702 LOC100271836 LOC100286922
LOC100287042 LOC100288123 LOC100288181 LOC100288637 LOC100288778 LOC100288911 LOC100289495 LOC100289650 LOC100292680 LOC100302401 LOC100499177 LOC100505715 LOC100505761 LOC100506012 LOC100506046 LOC100506083 LOC100506233 LOC100506388 LOC100506469 LOC100506472 LOC100506548 LOC100506655 LOC100506660 LOC100506713 LOC100506810
LOC100506844 LOC100506866 LOC100506895 LOC100506930 LOC100506963 LOC100506994 LOC100507032 LOC100507127 LOC100507240 LOC100507246 LOC100507266 LOC100507501 LOC100630918 LOC100630923 LOC100653515 LOC100859930 LOC139201 LOC143666 LOC147727 LOC147804 LOC152217 LOC155060 LOC157381 LOC158376 LOC158572
LOC254100 LOC255512 LOC283624 LOC283663 LOC284009 LOC284751 LOC284788 LOC284801 LOC285033 LOC285627 LOC286367 LOC338799 LOC340544 LOC375190 LOC386758 LOC387723 LOC388906 LOC388946 LOC390940 LOC399715 LOC399815 LOC400657 LOC401164 LOC401320 LOC401321
LOC401431 LOC439990 LOC440300 LOC493754 LOC642236 LOC642852 LOC644656 LOC646862 LOC647323 LOC653486 LOC678655 LOC727896 LOC728024 LOC728558 LOC728723 LOC728730 LOC728743 LOC728752 LOC728758 LOC729506 LOC729513 LOC729678 LOC729852 LOC730091 LOC730101
LOC730102 LOC731779 LOC80054 LOC91948 LONRF2 LONRF3 LPIN2 LRFN1 LRFN3 LRFN4 LRP5L LRRC37B LRRC4 LRRC49 LRRC8B LRRC8C-DT LRRD1 LRRIQ3 LRRK1 LRRK2 LRRN2 LRRN4 LRRTM2 LRWD1 LSM14A
LSM14B LSM4 LSM7 LSR LTK LY6K LYL1 LYPLA1 LYPLA2 LYSMD1 LYSMD3 LYSMD4 LZIC MAB21L1 MACROD1 MACROD2-AS1 MADD MAEA MAF1 MAFA MAFF MAFG MAFK MAGED1 MAGEE1
MALL MAML1 MAML3 MAN2B1 MANBA MANF MAP3K10 MAP3K11 MAP4 MAP7 MAP9 MAPDA MAPRE1 MAPRE3 MARCHF10 MARS1 MAS1 MATN1 MAVS MBLAC1 MBOAT2 MCC MCEE MCM3AP MCM7
MCMBP MCTS2 MDC1 MDFI MDH1 MDH2 MDM2 MDM4 MDN1 MDP1 MEA1 MEAF6 MECR MED1 MED11 MED15 MED22 MED24 MED4 MED6 MED7 MED8 MED9 MEG3 MEG8
MEGF8 MELK MEPCE MEST MESTIT1 METRN METTL1 METTL16 METTL27 METTL3 METTL6 MFAP1 MFAP3 MFAP4 MFSD12 MGAT2 MGAT5 MGC15885 MGRN1 MIB1 MICU3 MID1IP1 MIDEAS MIDN MIER1
MIER2 MIER3 MIF-AS1 MIF4GD MIR100HG MIR101-2 MIR103A1 MIR103A2 MIR103B1 MIR103B2 MIR106B MIR1180 MIR1234 MIR1238 MIR1247 MIR1249 MIR1266 MIR127 MIR1277 MIR1281 MIR1287 MIR1288 MIR1301 MIR130B MIR1343
MIR136 MIR137 MIR140 MIR144 MIR148B MIR1538 MIR1539 MIR1827 MIR186 MIR1908 MIR1910 MIR192 MIR194-1 MIR194-2 MIR195 MIR196B MIR1976 MIR200C MIR21 MIR2110 MIR2116 MIR215 MIR22 MIR23A MIR23AHG
MIR24-2 MIR2467 MIR25 MIR2682 MIR26A2 MIR26B MIR27A MIR2909 MIR301A MIR301B MIR302A MIR302B MIR302C MIR302D MIR3064 MIR3074 MIR30C1 MIR3115 MIR3120 MIR3121 MIR3122 MIR3124 MIR3126 MIR3127 MIR3128
MIR3129 MIR3130-1 MIR3130-2 MIR3136 MIR3138 MIR3140 MIR3143 MIR3146 MIR3148 MIR3150A MIR3150B MIR3153 MIR3154 MIR3157 MIR3162 MIR3165 MIR3167 MIR3170 MIR3173 MIR3175 MIR3176 MIR3177 MIR3178 MIR3184 MIR3187
MIR3189 MIR3192 MIR3193 MIR3194 MIR3199-1 MIR3199-2 MIR31HG MIR3201 MIR3202-1 MIR3202-2 MIR320A MIR320C1 MIR320E MIR324 MIR330 MIR339 MIR33B MIR3656 MIR3690 MIR3714 MIR3922 MIR3928 MIR3940 MIR4253 MIR4256
MIR4258 MIR4260 MIR4261 MIR4262 MIR4263 MIR4269 MIR4271 MIR4273 MIR4276 MIR4284 MIR4285 MIR4288 MIR4289 MIR4290 MIR4292 MIR4295 MIR4296 MIR4304 MIR4305 MIR4306 MIR4315-1 MIR4315-2 MIR4316 MIR432 MIR4324
MIR4434 MIR4440 MIR4451 MIR4453 MIR4453HG MIR4458 MIR4461 MIR4467 MIR4482 MIR4485 MIR4489 MIR4492 MIR4511 MIR4517 MIR4519 MIR451A MIR451B MIR452 MIR4635 MIR4637 MIR4648 MIR4653 MIR4657 MIR4658 MIR4667
MIR4672 MIR4680 MIR4683 MIR4685 MIR4688 MIR4695 MIR4698 MIR4706 MIR4707 MIR4711 MIR4721 MIR4728 MIR4730 MIR4732 MIR4738 MIR4740 MIR4745 MIR4746 MIR4747 MIR4748 MIR4754 MIR4755 MIR4756 MIR4764 MIR4766
MIR4774 MIR4777 MIR4781 MIR4784 MIR4793 MIR4800 MIR497 MIR503 MIR505 MIR548AD MIR553 MIR570 MIR589 MIR591 MIR624 MIR628 MIR637 MIR644A MIR661 MIR663A MIR663B MIR761 MIR762 MIR922 MIR93
MIR935 MIR937 MIR99A MIRLET7A1 MIRLET7A2 MIRLET7B MIRLET7BHG MIRLET7C MIRLET7D MIRLET7E MIRLET7F1 MIRLET7G MIRLET7I MIS18BP1 MISO1 MITD1 MKI67 MKRN9P MLF2 MLLT10P1 MMP14 MMS19 MOB4 MOCOS MON1B
MORF4L2 MOSPD2 MPHOSPH10 MPHOSPH9 MPP3 MPRIP MRC2 MRFAP1 MRFAP1L1 MRI1 MRPL14 MRPL27 MRPL28 MRPL37 MRPL38 MRPL41 MRPL46 MRPL52 MRPL9 MRPS11 MRPS12 MRPS17 MRPS2 MRPS24 MRPS25
MRPS33 MRPS34 MRS2P2 MRTFA MSL2 MSRB2 MSRB3 MT1X MT2A MTCL2 MTERF1 MTERF2 MTRES1 MTRNR2L8 MTX1 MTX3 MVP MXD4 MYADM MYC MYL5 MYO1G MYPN MYSM1 MZT2A
NAGK NAGLU NANP NAT9 NBPF10 NBPF15 NBR2 NCAPH2 NCBP2 NCK1 NCOA3 NCOA6 NCR3LG1 NDRG3 NDUFA5 NDUFA6 NDUFAF2 NDUFAF5 NDUFAF6 NEBL NECAB3 NECTIN2 NECTIN3 NECTIN4 NEK1
NEK2 NEK3 NEK4 NEK5 NEK6 NEK7 NEK8 NEK9 NELFB NEMF NEMP2 NENF NEO1 NET1 NEU3 NEU4 NEURL2 NEUROG3 NEXMIF NFAT5 NFE2L1 NFKBIL1 NFS1 NFU1 NFX1
NFYA NFYB NFYC NGDN NHLH1 NHLRC2 NIPAL4 NIPSNAP1 NIT1 NKAP NKAPL NKX3-1 NLGN2 NLK NLRC3 NLRC4 NLRX1 NMB NME2 NME3 NME6 NMT1 NOAZFP NOL6 NOP9
NOXO1 NPHP1 NPHP3-ACAD11 NPLOC4 NPPA-AS1 NR1D1 NR1D2 NR1H2 NR1H3 NR2C1 NR2C2 NR2C2AP NR2E1 NR2E3 NR2F6 NR3C1 NRBP1 NRCAM NRON NSMCE4A NSMF NSUN3 NSUN5 NSUN7 NTAQ1
NTPCR NUAK1 NUAK2 NUBP1 NUBP2 NUBPL NUCB1 NUDC NUDCD1 NUDCD2 NUDCD3 NUFIP1 NUPR1 NUSAP1 NUTF2 NXF1 NXNL2 NXPE1 OAZ3 OBSL1 OCIAD1 OCIAD2 ODAD3 OFD1 OGDH
OGFOD3 OGG1 OIP5 OIP5-AS1 OPA1 OPA3 OPHN1 OPN3 OR10J5 OR11G2 OR11H4 OR11H6 OR1J1 OR1J2 OR1J4 OR1K1 OR1L4 OR1L6 OR1N1 OR2T1 OR2V2 OR4K1 OR4M2 OR4Q3 OR52I1
OR5AK4P ORAI1 ORAI2 OSBPL10 OSGEP OSTC OTULIN OVCA2 OXA1L OXLD1 P2RX5 P2RX5-TAX1BP3 P2RY11 P2RY2 P3H4 P4HB PABIR1 PACRGL PAFAH1B2 PAFAH1B3 PAM16 PANK2 PANK3 PAQR3 PARD3
PARD6A PARD6B PARK7 PARP1 PARP2 PARP3 PARP4 PARP6 PARP9 PART1 PARVA PARVB PARVG PASK PAWR PAX4 PAXX PBLD PCBP4 PCCA PCDHA11 PCDHB2 PCDHB3 PCDHGA1 PCDHGA8
PCDHGB4 PCDHGB5 PCED1A PCED1B PCNT PCSK6 PCYOX1 PCYT1A PDE4D PDHB PDIA3P1 PDPK1 PDRG1 PEBP1 PER3 PET117 PEX19 PEX39 PF4V1 PFAS PFDN1 PFDN2 PFDN5 PFKFB2 PFN4
PGAP6 PGBD3 PGBD4 PGLS PGM2L1 PGP PHF19 PHF20 PHF23 PHKG1 PHLDA2 PHLDA3 PHLDB3 PHLPP2 PHPT1 PHRF1 PIAS1 PIAS2 PIAS3 PIBF1 PICK1 PIERCE1 PIEZO1 PIGB PIGK
PIGM PIGN PIMREG PIP5K1A PIP5KL1 PISD PITHD1 PITPNB PKD1L1-AS1 PKN3 PLAC4 PLCXD1 PLD3 PLEK2 PLEKHA1 PLEKHA2 PLEKHA3 PLEKHA5 PLEKHA6 PLEKHA7 PLEKHA8 PLEKHB2 PLEKHD1 PLEKHG5 PLEKHJ1
PLEKHS1 PLGRKT PLK2 PLOD3 PLPBP PLPP1 PLPP3 PLPP5 PLPP6 PLS3 PMS2CL PNKD PNMA8A PNPO PODNL1 POFUT2 POGLUT3 POLDIP3 POLE3 POLL POLR1H POLR2G POLR2H POLR2K POLR3H
POLRMT POM121C POMK POMZP3 POP1 POP4 POP5 POP7 PORCN POT1 POU5F2 PPA1 PPA2 PPAN PPAT PPBP PPCS PPIA PPIB PPIC PPID PPIE PPIEL PPIF PPIG
PPIH PPIL4 PPIL6 PPM1F PPOX PPP1CA PPP1R14B PPP1R3D PPP2R2C PPP2R3B PPP3CA-DT PPP4R1L PPP5C PPT1 PPTC7 PPWD1 PRDX5 PRKAA1 PRKCSH PRKRIP1 PRKY PRMT1 PRMT3 PRMT5 PRMT7
PROB1 PROCR PROSER2 PRPF19 PRPF4 PRPS1 PRR14L PRR19 PRRC2B PRRC2C PRSS53 PRXL2A PRXL2C PSENEN PSG1 PSG10P PSG6 PSKH1 PSMA4 PSMB3 PSMB5 PSMB6 PSMC3IP PSME3 PSORS1C2
PSPH PSTPIP2 PTMA PTOV1 PTP4A1 PTPDC1 PTPN1 PTPN2 PTPN3 PTPN4 PTPN6 PTPN9 PTPRA PTPRCAP PTPRF PTPRJ PTPRK PTPRM PTPRU PTRHD1 PUS7L PUSL1 PVRIG PWARSN PXT1
PYCR1 PYGO1 PYGO2 QARS QPCTL QSER1 QTGAL R3HCC1L RAB11FIP3 RAB22A RAB27B RAB30 RAB31 RAB3D RAB3GAP1 RAB3GAP2 RAB40C RAB4B-EGLN2 RAB5C RABEP1 RABEP2 RABEPK RABGGTA RABGGTB RAC1
RACK1 RAD23A RAD51C RAD51L3-RFFL RAD54L2 RAD9B RAF1 RAI14 RALBP1 RALGPS1 RALGPS2 RANBP10 RANBP17 RANGRF RAPGEF3 RASSF10 RASSF7 RBAK-RBAKDN RBFOX2 RBL1 RBM7 RBM8A RBMS2 RBMY1A3P RBMY2EP
RBMY3AP RBP5 RBPMS2 RCBTB2 RECQL5 RELB REPIN1 REREP3 RETSAT RFC2 RFC3 RFC4 RFLNB RFX3 RGL2 RHBDD1 RHBDD2 RHNO1 RHOA RHOF RHOV RHPN1 RILPL1 RIN1 RING1
RIPOR1 RLIM RNASEH2A RNASEK RNASEK-C17orf49 RNF113A RNF113B RNF135 RNF151 RNF181 RNF185 RNF5P1 RNGTT RNH1 RNU12 RNU6ATAC ROCK1P1 RPA1 RPA4 RPF2 RPIA RPL10 RPL10A RPL11 RPL12
RPL13 RPL13AP6 RPL14 RPL15 RPL17 RPL18 RPL18A RPL19 RPL21 RPL22 RPL22L1 RPL23 RPL23AP32 RPL23AP53 RPL24 RPL26 RPL27 RPL27A RPL28 RPL29 RPL30 RPL31 RPL32 RPL34 RPL35
RPL35A RPL36 RPL36A RPL36A-HNRNPH2 RPL36AL RPL37 RPL38 RPL39 RPL39L RPL41 RPL7A RPL7L1 RPL8 RPLP0 RPLP1 RPLP2 RPP25 RPP25L RPP40 RPPH1 RPRD1A RPS2 RPS25 RPS28 RPS5
RPS6KB1 RPS9 RPSA RPSAP52 RRAS RRH RRM2 RRN3P1 RRP7A RRP7BP RSAD1 RSRC1 RSRC2 RTEL1-TNFRSF6B RTL1 RTL5 RUNDC1 RUSC1 RUSC1-AS1 RUSC2 S100A11 S100A13 S100A14 S100A2 SAAL1
SAC3D1 SAMD1 SAMD11 SAMD8 SAP30BP SAR1B SARM1 SARNP SARS2 SART1 SART3 SASS6 SAT2 SAXO6 SBF2 SCAF1 SCAMP1 SCAMP3 SCAPER SCARNA12 SCARNA16 SCARNA17 SCARNA2 SCARNA20 SCARNA27
SCARNA5 SCGB1C1 SCLT1 SCMH1 SCML1 SCML2 SCML4 SCN1B SCNN1A SCNN1D SCO2 SCOC SCRIB SCT SCYL2 SDF2L1 SDHAF1 SDHAF2 SDSL SEC14L1 SEC16B SEC23B SEC61B SEC61G SELPLG
SEMA4D SENP8 SEPHS2 SEPTIN1 SERINC5 SERPINB9 SERPIND1 SERTAD1 SESN1 SETD2 SF3A1 SF3A2 SF3B5 SFI1 SFR1 SFT2D1 SFXN1 SFXN2 SFXN4 SFXN5 SGF29 SGPL1 SGPP1 SGTA SH2B1
SH2B3 SH2D5 SH2D6 SH3BGR SH3BGRL3 SH3GL1P2 SH3YL1 SHARPIN SHLD1 SHLD2 SHLD2P1 SHPRH SHROOM1 SIAE SIDT1 SIDT2 SIGMAR1 SIL1 SIM2 SIN3A SIRAL1 SIRAL2 SIRT6 SKP1 SLA
SLBP SLC10A3 SLC12A7 SLC13A3 SLC16A1 SLC16A2 SLC16A3 SLC16A4 SLC16A5 SLC16A8 SLC19A1 SLC23A3 SLC25A1 SLC25A10 SLC25A11 SLC25A12 SLC25A13 SLC25A14 SLC25A15 SLC25A16 SLC25A17 SLC25A21 SLC25A22 SLC25A24 SLC25A25
SLC25A28 SLC25A30 SLC25A32 SLC25A34 SLC25A37 SLC25A38 SLC25A39 SLC25A40 SLC25A43 SLC25A44 SLC25A45 SLC25A46 SLC26A1 SLC30A1 SLC30A3 SLC30A5 SLC30A6 SLC30A7 SLC30A9 SLC33A1 SLC35B2 SLC35E1 SLC35E4 SLC38A12 SLC38A7
SLC39A1 SLC39A5 SLC3A2 SLC41A2 SLC45A1 SLC46A1 SLC48A1 SLC4A2 SLC4A5 SLC4A7 SLC50A1 SLC66A1LP SLC66A2 SLC67A1 SLC67A1-AS SLC6A16 SLC71A1 SLC7A10 SLC7A6OS SLC9A3-OT1 SLED1 SLTM SLU7 SLX4 SMG5
SMG6 SMG7 SMG8 SMG9 SMIM15 SMIM26 SMOX SMPD4 SMUG1 SMYD4 SNAPIN SNHG11 SNHG14 SNHG20 SNHG9 SNORA10 SNORA11 SNORA11B SNORA16A SNORA16B SNORA17A SNORA17B SNORA20 SNORA21 SNORA22
SNORA23 SNORA24 SNORA25 SNORA26 SNORA27 SNORA28 SNORA29 SNORA2A SNORA2B SNORA2C SNORA30 SNORA31 SNORA32 SNORA33 SNORA37 SNORA38 SNORA3B SNORA4 SNORA40 SNORA41 SNORA44 SNORA46 SNORA47 SNORA48 SNORA49
SNORA50A SNORA50C SNORA51 SNORA52 SNORA53 SNORA54 SNORA55 SNORA56 SNORA57 SNORA58 SNORA59A SNORA59B SNORA5A SNORA5B SNORA5C SNORA60 SNORA61 SNORA62 SNORA63 SNORA64 SNORA65 SNORA66 SNORA67 SNORA68 SNORA69
SNORA70 SNORA71A SNORA71C SNORA71E SNORA72 SNORA74B SNORA75 SNORA77 SNORA78 SNORA79 SNORA7A SNORA7B SNORA80A SNORA80E SNORA81 SNORA84 SNORD100 SNORD104 SNORD105 SNORD105B SNORD107 SNORD109B SNORD11 SNORD110 SNORD114-10
SNORD114-11 SNORD114-12 SNORD114-13 SNORD114-14 SNORD114-15 SNORD114-16 SNORD114-17 SNORD114-18 SNORD114-19 SNORD114-20 SNORD114-21 SNORD114-22 SNORD114-23 SNORD114-24 SNORD114-25 SNORD114-26 SNORD114-27 SNORD114-28 SNORD114-29 SNORD114-30 SNORD114-31 SNORD116-10 SNORD116-11 SNORD116-27 SNORD117
SNORD11B SNORD121B SNORD124 SNORD138 SNORD15B SNORD17 SNORD1A SNORD20 SNORD21 SNORD22 SNORD24 SNORD25 SNORD26 SNORD27 SNORD28 SNORD29 SNORD30 SNORD31 SNORD32A SNORD33 SNORD34 SNORD35A SNORD35B SNORD36A SNORD36B
SNORD36C SNORD38A SNORD38B SNORD41 SNORD44 SNORD47 SNORD50A SNORD52 SNORD56 SNORD57 SNORD58A SNORD58B SNORD58C SNORD78 SNORD79 SNORD80 SNORD81 SNORD83A SNORD83B SNORD86 SNORD87 SNORD88A SNORD88B SNORD91A SNORD91B
SNORD95 SNORD97 SNORD99 SNRNP200 SNRNP35 SNRPC SNRPD2 SNU13 SNX13 SNX16 SNX21 SNX29P1 SOAT2 SOD2 SP4 SPAG5 SPAG5-AS1 SPART-AS1 SPATA13 SPATA17 SPATA20 SPATA21 SPATA24 SPATA25 SPATA2L
SPATA41 SPATA6L SPATS2 SPATS2L SPG21 SPHAR SPHK1 SPHK2 SPIN4 SPMIP5 SPPL2B SPR SPRED3 SPRY4 SPTAN1 SPTBN1 SPTBN2 SPTBN4 SPTBN5 SREK1IP1 SRPK2 SRR SRRM5 SRRT SRSF4
SRXN1 SSC4D SSR2 ST3GAL2 ST7-AS1 ST7-AS2 ST7-OT3 STAMBP STARD3NL STARD7 STBD1 STEAP2 STEAP3 STK32C STPG4 STRA6 STX18 STX4 SUFU SULT6B1 SUMO1 SUN1 SUPT16H SUPT20H SYCE1L
SYF2 SYNRG SYPL1 TADA2A TAF1C TAF6L TAF9B TAGLN TANC2 TANGO6 TAPBPL TARS2 TAS2R19 TAS2R3 TAS2R31 TAS2R46 TBC1D14 TBC1D15 TBC1D20 TBC1D22A TBC1D3 TBC1D3F TBL1X TBL1Y TBX3
TCAF1 TCAIM TCEAL3 TCEAL8 TCEAL9 TCF20 TCTA TCTN2 TEFM TEKTIP1 TEP1 TERC TERT TESC TESK1 TET1 TET2 TET3 TEX14 TEX22 TEX261 TFAM TFCP2 TFE3 TFEB
TFPI TFPT TGFBRAP1 THAP9 THBS3 THEM6 THG1L THNSL1 THOC5 THOC6 TIAL1 TIAM2 TICAM2 TIMCC TIMELESS TIMM13 TIMMDC1 TIPARP TLR1 TM2D1 TM2D2 TM2D3 TM4SF19 TM4SF19-DYNLT2B TM4SF4
TMA7 TMCC1 TMED1 TMED10P1 TMED4 TMED5 TMEFF1 TMEM106A TMEM131L TMEM135 TMEM141 TMEM143 TMEM147 TMEM167A TMEM170A TMEM170B TMEM179B TMEM18 TMEM185B TMEM218 TMEM238 TMEM240 TMEM259 TMEM260 TMEM41B
TMEM63B TMEM86B TMLHE TMSB10 TMSB4X TNFRSF10A TNFRSF10A-DT TNFRSF12A TNIP1 TNIP2 TOB2P1 TOE1 TONSL TOR1AIP1 TOR4A TP53 TP53I11 TP53I13 TP53INP1 TPRKB TPSG1 TPST2 TRAF6 TRAK1 TRAPPC2
TRAPPC2B TRAPPC3 TRAPPC4 TRAPPC5 TRIAP1 TRIM11 TRIM16L TRIM34 TRIM37 TRIM41 TRIM46 TRIM55 TRIM65 TRIM7 TRIML2 TRIP13 TRIT1 TRMT1 TRMT112 TRMT13 TRMT61B TRNAU1AP TRPV1 TRUB2 TSLIG1
TSPAN31 TSPAN6 TSPEAR-AS1 TSPYL3 TSR3 TSTD1 TTC13 TTC21A TTC21B TTC23L TTC28-AS1 TTC31 TTC33 TTC41P TTC9B TTC9C TTTY10 TTTY13 TTTY14 TUBA1C TUBA3D TUBB4B TUBB6 TUBD1 TUBGCP2
TUBGCP3 TUBGCP4 TUBGCP5 TUBGCP6 TULP3 TUT1 TWF1 TWF2 TXN TXN2 TXNDC12 TXNRD1 TYMP TYMS TYRO3P TYW3 U2AF1L4 UBA6-DT UBB UBE2B UBE2C UBE2D4 UBE2O UBE2S UBE2V1
UBE2V2 UBFD1 UBIAD1 UBL4A UBN1 UBOX5 UBXN8 UCN2 UFC1 UFL1 UFM1 UGCG UGDH UGP2 UGT1A1 UGT1A4 UGT1A5 UGT1A7 UGT1A8 UGT1A9 UHRF1 ULK3 UNC119B UNC45A UNC45B
UNC93B1 UNK UNKL UPF3A UPF3B UQCR10 UQCR11 UQCRBP1 URGCP USE1 USF1 USP14 USP19 USP27X USP37 USP43 USP44 USP51 USP54 USP6NL USP7 UTP14C UTP25 UTP3 VAMP2
VEGFB VEZF1 VPS11 VPS16 VPS18 VPS26C VPS29 VPS37A VPS37B VPS37C VPS4A VRK1 VRK2 VRK3 VRTN VSIR VTI1A VWA8 WARS2 WBP1 WBP2NL WDR13 WDR18 WDR37 WDR70
WDR83 WDR90 WDR97 WIPF2 WNK4 WRAP53 WRNIP1 WWC1 WWC2 WWC3 WWOX WWP1 WWP2 WWTR1 XBP1 XDH XPA XPC XRCC1 XRCC6 YBEY YIPF3 YIPF4 YIPF5 YIPF6
YJEFN3 YPEL3 YTHDC2 YY1AP1 ZBED3 ZBTB3 ZC3H10 ZCCHC10 ZCCHC14 ZCCHC9 ZDHHC13 ZDHHC16 ZDHHC17 ZDHHC6 ZFAT ZFHX2 ZFHX3 ZFP14 ZFP3 ZFP36L1 ZFP36L2 ZFP62 ZMAT5 ZMIZ1 ZMIZ2
ZMYM1 ZMYM4 ZNF124 ZNF132 ZNF143 ZNF16 ZNF160 ZNF184 ZNF2 ZNF205-AS1 ZNF213 ZNF22-AS1 ZNF222 ZNF233 ZNF239 ZNF254 ZNF256 ZNF26 ZNF284 ZNF286A ZNF286B ZNF296 ZNF304 ZNF317 ZNF345
ZNF37BP ZNF394 ZNF410 ZNF420 ZNF431 ZNF432 ZNF446 ZNF473 ZNF48 ZNF480 ZNF490 ZNF502 ZNF511 ZNF517 ZNF547 ZNF552 ZNF558 ZNF561 ZNF564 ZNF568 ZNF571 ZNF572 ZNF573 ZNF577 ZNF580
ZNF581 ZNF582 ZNF583 ZNF584 ZNF585A ZNF585B ZNF593 ZNF596 ZNF607 ZNF614 ZNF615 ZNF621 ZNF623 ZNF627 ZNF646 ZNF652 ZNF668 ZNF669 ZNF670 ZNF670-ZNF695 ZNF671 ZNF689 ZNF691 ZNF696 ZNF699
ZNF706 ZNF708 ZNF724 ZNF726 ZNF764 ZNF768 ZNF771 ZNF777 ZNF783 ZNF790 ZNF791 ZNF793 ZNF814 ZNF823 ZNF829 ZNF837 ZNF847P ZNF850 ZNF860 ZNF875 ZNG1C ZNG1E ZNHIT1 ZNRD2 ZNRF1
ZNRF3 ZP3 ZRANB1 ZRANB2 ZRANB3 ZRSR2 ZSCAN12P1 ZSCAN16 ZSCAN2 ZSWIM8 ZW10 ZXDB
